BL7553 (DICER1)
Homo sapiens, Harmonizome dataset NURSA Protein Complexes

Set type: protein complex
Association: protein-protein complex associations by identification of protein in complex recovered using IP-MS
Measurement: protein complex by immuno-precipitation followed by mass spectrometry

Genes (98):
ACAP2, ACTG1, ACTG2, AP2B1, ARID3A, ASAP2, B3GLCT, CDC5L, CLTC, CPSF6, CPSF7, CRBN, CREBBP, DBT, DCAF1, DCD, DDA1, DDB1, DDX17, DDX5, DICER1, DLAT, DLD, DLST, DNMT1,
DSG1, EDC3, EEF1A1, EEF1A2, EEF1G, ELP1, ELP3, EPHA2, FLNA, GALNT10, GAPDH, GCN1, HDAC1, HNRNPU, HSD17B4, HSP90AA1, HSP90AB1, HSPA1A, HSPA1B, HSPA1L, HSPA2, HSPA5, HSPA6, HSPA8, HSPB1,
HSPD1, KDM1A, LMNA, LYZ, MAP4K4, MYH9, NPM1, NUCLEOLIN, NUDT21, NUMA1, OGDH, PARP1, PCBP1, PCBP3, PCMT1, PCMTD2, PDHB, PDHX, PRPF19, PRR11, RARS1, RBBP7, RFC2, RPL10A, RPL11,
RPL8, RPS3, RUFY3, RUVBL1, RUVBL2, SCYL2, SEC63, TARBP2, TARDBP, TG, TOP2A, TPR, TRIM21, TSNAX, TUBA1C, TUBA3E, TUBB, TUBB2A, TUBB4B, TUBB6, UBA52, UPF2, VIM
